PMC11702715-media-1.pdf-9-NKL_Temra_GLIS2
Homo sapiens, Harmonizome dataset Rummagene Transcription Factor Associations 2026

Study: PMC11702715
Set type: transcription factor
Association: gene-transcription factor associations from automated text-mining of biomedical literature
Measurement: association by text-mining

Genes (36):
- HLA-DRB1 (major histocompatibility complex, class II, DR beta 1)
- ARPC5L (actin related protein 2/3 complex subunit 5 like)
- LPCAT1 (lysophosphatidylcholine acyltransferase 1)
- GSTP1 (glutathione S-transferase pi 1)
- FGR (FGR proto-oncogene, Src family tyrosine kinase)
- CLIC3 (CLIC family member 3)
- RAP1B (RAP1B, member of RAS oncogene family)
- S1PR5 (sphingosine-1-phosphate receptor 5)
- ANXA1 (annexin A1)
- ADRB2 (adrenoceptor beta 2)
- HLA-DPB1 (major histocompatibility complex, class II, DP beta 1)
- CST7 (cystatin F)
- BATF (basic leucine zipper ATF-like transcription factor)
- GZMB (granzyme B)
- PTPN18 (protein tyrosine phosphatase non-receptor type 18)
- DIP2A (DIP2 acetate--CoA ligase A)
- FCRL6 (Fc receptor like 6)
- EMP3 (epithelial membrane protein 3 (MAM blood group))
- YWHAQ (tyrosine 3-monooxygenase/tryptophan 5-monooxygenase activation protein theta)
- DSTN (destrin, actin depolymerizing factor)
- CD3G (CD3 gamma subunit of T-cell receptor complex)
- S100A4 (S100 calcium binding protein A4)
- FLNA (filamin A)
- CCL4 (C-C motif chemokine ligand 4)
- SYNGR1 (synaptogyrin 1)
- APOBEC3G (apolipoprotein B mRNA editing enzyme catalytic subunit 3G)
- ZEB2 (zinc finger E-box binding homeobox 2)
- NKG7 (natural killer cell granule protein 7)
- ABI3 (ABI family member 3)
- HLA-DRB5 (major histocompatibility complex, class II, DR beta 5)
- C12orf75 (chromosome 12 open reading frame 75)
- GZMH (granzyme H)
- TTC38 (tetratricopeptide repeat domain 38)
- CALR (calreticulin)
- KLRD1 (killer cell lectin like receptor D1)
- C1orf21 (chromosome 1 open reading frame 21)
